Organism: Mus musculus
Source: RegNetwork

Targets (839):
2510039O18Rik, 4930547M16Rik, Abca1, Abcc4, Abhd5, Abi1, Abi2, Abl2, Abr, Acadl, Acadsb, Acbd5, Ace2, Acsl3, Acsl4, Actr3b, Acvr1c, Adam10, Adam12, Adam17, Adam19, Adam23, Adamts19, Adcy9, Adgrl1,
Adm, Aff2, Agps, AI597468, AI597479, Ak2, Akap6, Akap7, Aldob, Als2, Amer1, Amot, Amph, Ank2, Ankib1, Ankrd11, Ankrd17, Ankrd27, Ankrd52, Ankrd63, Ankrd68, Anks1, Anks1b, Ap1s3, Apc,
Apcdd1, App, Arb2a, Arf1, Arf6, Arfgef1, Arhgap17, Arhgap21, Arhgap26, Arhgef10, Arhgef12, Arhgef26, Arid2, Arid3a, Ark2n, Arl4a, Arl4c, Armc1, Armcx2, Arpp19, Arpp21, Asgr1, Aspn, Astn2, Asxl1,
Atad2b, Atf2, Atm, Atp11c, Atp1a2, Atpaf1, Atxn7, AU040320, B3gnt2, B4galt1, B4galt4, Bag4, Bak1, Baz2b, Bbx, BC017612, BC017647, BC018507, Bcl7b, Bcor, Bfar, Bhlhe22, Bhlhe40, Bicd2, Bivm,
Bloc1s2, Bmp2k, Bnip2, Bod1, Brap, Brd7, Brk1, Brwd1, C2cd2l, C2cd5, C77370, Ca12, Ca13, Cacna1c, Cacnb4, Camsap2, Capza1, Capzb, Carm1, Carmil1, Castor2, Cblb, Ccdc138, Ccdc28a, Ccdc6,
Ccn2, Ccnd2, Ccne1, Ccne2, Ccnj, Ccnjl, Ccser2, Cd200, Cd226, Cd2ap, Cdh11, Cdh2, Cdh20, Cdh4, Cdk13, Cdk14, Cdk2ap1, Cdk8, Cdr1os, Cdr2l, Cdv3, Cebpe, Cebpg, Cebpz, Celf1,
Celf2, Celsr1, Cemip2, Cep152, Cep350, Cep68, Cfap58, Chac1, Chfr, Chm, Chsy1, Ciapin1, Cks2, Clasp2, Cldn25, Clic5, Cnot12, Col10a1, Col11a1, Col19a1, Col1a2, Col5a1, Cops2, Cops7b, Cox5a,
Cpa6, Cpeb2, Cpeb3, Cpsf2, Cradd, Creb1, Crebrf, Crebzf, Cryzl1, Csnk1g1, Ctdsp2, Ctnnbip1, Ctnnd2, Cttnbp2nl, Cyrib, D030056L22Rik, D730002M21Rik, Dab1, Dab2, Dapk1, Dcaf7, Dcbld2, Dcdc2a, Dclk1, Ddr2,
Ddx17, Ddx3x, Ddx4, Def6, Dennd10, Dennd1b, Dennd4a, Depdc1b, Deptor, Diaph3, Dlg4, Dlg5, Dmd, Dmxl1, Dnaja2, Dnmt3a, Dock4, Dram1, Dst, Dusp14, Dyrk1a, E2f7, Eaf1, Ecscr, Edem3,
Edrf1, Ehbp1, Eif2s1, Eif3a, Eif4a1, Eif4g2, Eif5, Eif5a, Eif5a2, Elavl2, Elovl6, Enc1, Entpd7, Ep300, Ep400, Epb41l3, Epc1, Epc2, Epha2, Epha7, Erc2, Eri2, Erlin1, Ero1b, Esco1,
Esrp1, Esrrg, Etf1, Etnk1, Etv3, Eya3, Ezh2, Fa2h, Faim, Fam124b, Fam171b, Fam3d, Fam81a, Fam98a, Fam98b, Fbxl19, Fbxo11, Fbxo28, Fbxo42, Fbxo9, Fchsd2, Fezf1, Fgd1, Fhip1a, Fkbp3,
Fmn2, Fnip1, Fosl2, Foxp2, Frat2, Frmd3, Frmd4b, Fut9, G3bp1, G3bp2, Gabrb3, Gabrq, Gad2, Galnt10, Galnt7, Gata4, Ghsr, Gipc2, Gm527, Gmds, Gmfb, Gna13, Gnao1, Gnpnat1, Gpatch2,
Gpsm1, Grb10, Greb1l, Grhl3, Gria4, Grik1, Grk2, Gsk3b, Gtf2a2, Gtf3c2, Hacd1, Hao1, Hapln1, Has2, Has3, Hccs, Hcn1, Hectd2, Hectd3, Hectd4, Hells, Hgf, Hipk1, Hipk2, Hmga1,
Hmga1b, Hmga2, Hmmr, Hnf1b, Hoxa5, Hoxc4, Hoxd13, Hoxd3, Hoxd8, Hpgd, Hspa13, Htr1a, Htr2c, Huwe1, Hyal3, Igf1, Il11, Il6, Ing3, Inhbb, Ints2, Ints6, Intu, Ipmk, Ippk,
Irf4, Irgq, Itfg1, Itga5, Itgb1, Itpr1, Itprid2, Jag1, Jakmip2, Jarid2, Kalrn, Kbtbd8, Kcne4, Kcnj2, Kcnk1, Kcnq4, Kdm6a, Kif16b, Kif18a, Kif21b, Kit, Klf10, Klf4, Klhl42, Klrd1,
Kmt2c, Kmt5a, Kmt5c, Kpna2, Kpna6, Large1, Larp1, Larp4b, Lef1, Lgr4, Lhfpl1, Lhfpl4, Lhx2, Lif, Lin28b, Lingo1, Llph, Lman1, Lnpep, Lnpk, Lnx2, Lox, Lpar1, Lratd1, Lrch1,
Lrif1, Lrp11, Lrrc20, Lrrn3, Lrrtm4, Lsm11, Lsm12, Ltbp1, Lyg1, Lyzl1, Mab21l1, Mad2l1, Magea13, Man2a1, Map1a, Map1b, Map2, Map2k4, Map3k1, Map3k2, Map9, Mapk6, Marchf6, Mat2a, Matr3,
Mb21d2, Mcc, Mcl1, Mdn1, Mecp2, Med13, Med13l, Mef2c, Megf11, Mex3b, Mex3c, Mfhas1, Mfsd6, Mgat4a, Mier3, Mknk2, Mkrn3, Mlec, Mllt3, Mme, Mmp13, Mmp16, Mras, Msantd1, Mtdh,
Mtfmt, Mtm1, Mtmr1, Mtmr4, Mtpn, Mtx2, Mxi1, Myb, Myh10, Myo9a, Naa15, Nab1, Nabp1, Nacc2, Nampt, Nap1l5, Nav2, Nceh1, Ndfip2, Nek6, Neto1, Nfe2l3, Nhsl1, Nid1, Nin,
Nipal2, Nipal4, Nktr, Nlk, Nlrc4, Nlrp4b, Nol4, Nova1, Nras, Nrsn1, Nsd2, Nsf, Nudt10, Nudt11, Nup153, Nup50, Nus1, Nxph1, Oaf, Ocln, Odz2, Olig3, Onecut1, Onecut2, Osbpl11,
Osbpl2, Ott, Otud4, Pabpc1, Pak2, Palm3, Palmd, Patz1, Pawr, Pcdh18, Pcdh9, Pcnx1, Pdcd10, Pde4b, Pdgfra, Pdhx, Pdik1l, Peli2, Pex3, Pfdn4, Pfkfb3, Pgrmc2, Phf20l1, Phf21a, Phf23,
Phf3, Phf6, Phip, Phldb2, Phtf2, Pias1, Pik3c2a, Pik3r3, Pim1, Pitpnc1, Pja2, Plekha3, Plekhh1, Plekhm3, Plod2, Plp1, Plpp6, Plxna2, Pmepa1, Pnrc1, Pof1b, Pom121, Ppig, Ppp1r15b, Ppp2r3a,
Ppp3cb, Ppp3r1, Prdx3, Prkag2, Prkcd, Prkcq, Prr3, Prr5l, Prxl2a, Psd3, Pten, Pter, Ptgs2, Ptp4a1, Ptpn13, Ptprd, Ptx3, Purg, Pwwp3b, Qki, Rab3c, Ranbp10, Ranbp9, Rap2c, Rassf3,
Rb1, Rbm20, Rbm24, Rbm47, Rbpms, Rbsn, Rc3h2, Rcbtb1, Rcn1, Rcn2, Reep3, Reep4, Relch, Rell1, Reps2, Resf1, Ret, Rfx7, Rgs4, Rhoq, Rhou, Rimkla, Rlf, Rnd3, Rnf10,
Rnf215, Rnf6, Rnmt, Rp2, Rpgr, Rprd2, Rps6ka2, Rps6ka6, Rragd, Rspry1, Rtf1, Rtn1, Ryk, Sall1, Sall3, Samd8, Sbno1, Scai, Scml4, Scn9a, Sec22b, Sec23a, Sec24a, Sema6d, Senp5,
Septin6, Serbp1, Serp1, Sfpq, Sgcb, Sgpp1, Sh3bp2, Sh3d19, Sh3kbp1, Sh3rf1, Shtn1, Siae, Skp2, Slc12a2, Slc16a6, Slc19a2, Slc1a1, Slc22a23, Slc25a16, Slc25a20, Slc25a25, Slc25a37, Slc2a13, Slc38a2, Slc45a4,
Slc4a4, Slc4a7, Slc5a1, Slc6a6, Slc72a1, Slc7a11, Slc9a2, Slco5a1, Sltm, Smad1, Smad4, Smarcd1, Smc2, Snn, Snx2, Snx25, Snx30, Socs7, Sox17, Sphk2, Spock2, Spred2, Srgap1, Srp19, Srsf10,
Ssx2ip, St3gal5, St8sia4, Stac2, Stk32b, Stk39, Stmn1, Stox2, Stradb, Strbp, Stxbp5, Styx, Sucla2, Sulf1, Suz12, Syncrip, Synpo2, Tab2, Tab3, Taf12, Taf3, Taf5, Tanc2, Taok1, Tasp1,
Tbc1d23, Tbc1d30, Tbc1d4, Tcf7l2, Tcp11l2, Tet2, Tet3, Tfap2a, Tfap2c, Thap2, Thrap3, Tigd4, Timcc, Tlcd4, Tlk2, Tmc7, Tmcc1, Tmed10, Tmed2, Tmem131, Tmem184b, Tmem248, Tmem260, Tmem33, Tmem39a,
Tmem68, Tmem87b, Tmod2, Tmtc3, Tnks2, Tnmd, Tnrc6a, Tnrc6b, Tnrc6c, Tob1, Top1, Tox, Tram1, Trappc6b, Trib2, Trim33, Trim46, Trip12, Trmt112, Trp53inp1, Trp53inp2, Trpc3, Trps1, Tsc22d2, Tsga10,
Tspan5, Tspan6, Ttc13, Ttn, Ttpal, Tub, Twf1, Txnl1, Ubac1, Ube2d1, Ube2e2, Ube2g1, Ube2k, Ube3a, Ube4b, Ubn2, Ubr3, Ubtd2, Uevld, Ugt8a, Ulk1, Ulk2, Usp15, Usp25, Usp3,
Usp37, Usp45, Usp48, Usp9x, Vamp1, Vangl2, Vbp1, Vdac1, Vldlr, Vma21, Washc5, Wipf2, Wnk1, Wnk3, Wnt5a, Xkrx, Xrn2, Yes1, Yipf4, Ypel1, Ythdf3, Ywhae, Zbtb10, Zbtb16, Zbtb18,
Zbtb26, Zbtb7c, Zc3h7b, Zcchc2, Zcchc24, Zdhhc18, Zdhhc20, Zdhhc6, Zdhhc7, Zeb2, Zfc3h1, Zfhx3, Zfhx4, Zfp148, Zfp202, Zfp217, Zfp236, Zfp275, Zfp292, Zfp385b, Zfp410, Zfp462, Zfp516, Zfp518a, Zfp518b,
Zfp598, Zfp608, Zfp655, Zfp664, Zfp697, Zfp711, Zfp800, Zfx, Zkscan1, Zmym2, Zmym4, Znrf3, Zswim6, Zw10

Regulator: mmu-miR-26b-5p
